BECLOMETHASONE DIPROPIONATE
Homo sapiens, Harmonizome dataset DGIdb Drug Targets 2026

Link: https://dgidb.org/results?searchType=drug&searchTerms=BECLOMETHASONE DIPROPIONATE
Set type: drug
Association: protein-drug associations by data aggregation and curation
Measurement: association by data aggregation

Genes (17):
ADGRG3 BGLAP PTH IL1B IL2RA CYP3A5 IL2 CSF2 NR3C1 HIF1A CYP2C9 CYP2C19 CYP1A2 CYP2D6 CYP3A4 NFE2L2 AR
